microRNA set: RNA stem-loop binding (GO:0035613)
Species: Mus musculus
Database: miEAA, GO Annotations indirect mature

microRNAs (53):
- mmu-miR-1192
- mmu-miR-125b-2-3p
- mmu-miR-1264-3p
- mmu-miR-126a-5p
- mmu-miR-129-5p
- mmu-miR-136-5p
- mmu-miR-141-3p
- mmu-miR-146a-5p
- mmu-miR-149-5p
- mmu-miR-17-5p
- mmu-miR-185-5p
- mmu-miR-190a-5p
- mmu-miR-1933-3p
- mmu-miR-1964-5p
- mmu-miR-200a-3p
- mmu-miR-21a-5p
- mmu-miR-223-3p
- mmu-miR-224-5p
- mmu-miR-24-3p
- mmu-miR-27a-5p
- mmu-miR-297a-5p
- mmu-miR-297b-5p
- mmu-miR-297c-5p
- mmu-miR-301b-3p
- mmu-miR-3065-5p
- mmu-miR-3097-3p
- mmu-miR-30e-5p
- mmu-miR-3108-5p
- mmu-miR-323-3p
- mmu-miR-324-3p
- mmu-miR-340-5p
- mmu-miR-3473a
- mmu-miR-3473d
- mmu-miR-421-3p
- mmu-miR-434-3p
- mmu-miR-471-3p
- mmu-miR-488-3p
- mmu-miR-495-3p
- mmu-miR-5112
- mmu-miR-5114
- mmu-miR-5119
- mmu-miR-668-3p
- mmu-miR-669a-3-3p
- mmu-miR-669a-3p
- mmu-miR-669o-3p
- mmu-miR-674-5p
- mmu-miR-675-3p
- mmu-miR-694
- mmu-miR-717
- mmu-miR-743a-3p
- mmu-miR-743b-3p
- mmu-miR-7b-5p
- mmu-miR-882
